Organism: Saccharomyces cerevisiae S288C
Source: Saccharomyces Genome Database phenotype annotations

Genes whose perturbation gives this phenotype (4):
- NDE1 (NADH-ubiquinone reductase (H(+)-translocating) NDE1): null, classical genetics PMID:16170412
- NDI1 (NADH-ubiquinone reductase (H(+)-translocating) NDI1): null, classical genetics PMID:16170412
- PMR1 (Ca(2+)/Mn(2+)-transporting P-type ATPase PMR1): null, classical genetics, SCGlycerol PMID:30934859
- SIP5 (Sip5p): null, classical genetics PMID:16170412

Phenotype: resistance to chemicals: increased ((+)-artemisinin)
Parent terms: is a resistance to chemicals: increased
